Vascular Insufficiency Of Intestine
Homo sapiens, Harmonizome dataset DisGeNET Gene-Disease Associations

Link: https://www.disgenet.org/browser/0/1/0/C2004435
Set type: disease
Association: gene-disease associations curated from genetic association studies
Measurement: genetic association by data aggregation from genome-wide association and other genetic association studies

Genes (66):
- ABCB1 (ATP binding cassette subfamily B member 1)
- ACSL4 (acyl-CoA synthetase long chain family member 4)
- ADM (adrenomedullin)
- APOH (apolipoprotein H)
- AQP4 (aquaporin 4)
- ATG4B (autophagy related 4B cysteine peptidase)
- CASP3 (caspase 3)
- CD59 (CD59 molecule (CD59 blood group))
- CFH (complement factor H)
- CIRBP (cold inducible RNA binding protein)
- CTNNB1 (catenin beta 1)
- DCTN4 (dynactin subunit 4)
- DPP4 (dipeptidyl peptidase 4)
- EHMT1 (euchromatic histone lysine methyltransferase 1)
- GABPA (GA binding protein transcription factor subunit alpha)
- GCG (glucagon)
- GLP1R (glucagon like peptide 1 receptor)
- GORASP1 (golgi reassembly stacking protein 1)
- GOT2 (glutamic-oxaloacetic transaminase 2)
- GTF2H1 (general transcription factor IIH subunit 1)
- HGF (hepatocyte growth factor)
- IL10 (interleukin 10)
- IL1RN (interleukin 1 receptor antagonist)
- IL6 (interleukin 6)
- KHDRBS1 (KH RNA binding domain containing, signal transduction associated 1)
- MAPK8 (mitogen-activated protein kinase 8)
- MB (myoglobin)
- MYD88 (MYD88 innate immune signal transduction adaptor)
- NFE2L2 (NFE2 like bZIP transcription factor 2)
- NGDN (neuroguidin)
- NLRP3 (NLR family pyrin domain containing 3)
- NOS3 (nitric oxide synthase 3)
- NOX4 (NADPH oxidase 4)
- NPY (neuropeptide Y)
- NR1I2 (nuclear receptor subfamily 1 group I member 2)
- NR1I3 (nuclear receptor subfamily 1 group I member 3)
- NUP62 (nucleoporin 62)
- OCLN (occludin)
- PALM (paralemmin)
- PTGS2 (prostaglandin-endoperoxide synthase 2)
- PTX3 (pentraxin 3)
- RAG1 (recombination activating 1)
- RALBP1 (ralA binding protein 1)
- RELA (RELA proto-oncogene, NF-kB subunit)
- RHBDF2 (rhomboid 5 homolog 2)
- RIPK1 (receptor interacting serine/threonine kinase 1)
- SIRT1 (sirtuin 1)
- SLC2A1 (solute carrier family 2 member 1)
- SLC5A1 (solute carrier family 5 member 1)
- SOCS1 (suppressor of cytokine signaling 1)
- SOCS3 (suppressor of cytokine signaling 3)
- SQSTM1 (sequestosome 1)
- SUMO1 (small ubiquitin like modifier 1)
- SYT1 (synaptotagmin 1)
- TAGLN (transgelin)
- TGFB1 (transforming growth factor beta 1)
- THBD (thrombomodulin)
- TLR4 (toll like receptor 4)
- TNF (tumor necrosis factor)
- UBE2I (ubiquitin conjugating enzyme E2 I)
- UQCRFS1 (ubiquinol-cytochrome c reductase, Rieske iron-sulfur polypeptide 1)
- USP22 (ubiquitin specific peptidase 22)
- WNK1 (WNK lysine deficient protein kinase 1)
- XIAP (X-linked inhibitor of apoptosis)
- XPR1 (xenotropic and polytropic retrovirus receptor 1)
- ZGLP1 (zinc finger GATA like protein 1)
